# NONO (non-POU domain containing octamer binding) (part 5 of 5)

Organism: Homo sapiens
Source: GTRD 20.06
Method: at least one ChIP-seq meta-cluster of the factor in the promoter, -1000 to +100 bp from the transcription start site

Bound genes, continued:
SLC20A1, SLC20A2, SLC22A11, SLC22A17, SLC22A23, SLC22A3, SLC22A31, SLC22A4, SLC22A5, SLC23A2, SLC24A1, SLC25A1, SLC25A10, SLC25A11, SLC25A12, SLC25A13, SLC25A14, SLC25A15, SLC25A16, SLC25A17, SLC25A19, SLC25A20, SLC25A21, SLC25A22, SLC25A23,
SLC25A24, SLC25A25, SLC25A26, SLC25A28, SLC25A29, SLC25A3, SLC25A30, SLC25A32, SLC25A33, SLC25A35, SLC25A36, SLC25A37, SLC25A39, SLC25A4, SLC25A40, SLC25A42, SLC25A43, SLC25A44, SLC25A45, SLC25A46, SLC25A5, SLC25A5-AS1, SLC25A51, SLC25A53, SLC25A6,
SLC26A1, SLC26A10P, SLC26A11, SLC26A2, SLC26A6, SLC27A1, SLC27A2, SLC27A3, SLC27A4, SLC27A5, SLC28A2-AS1, SLC29A1, SLC29A2, SLC29A3, SLC2A1, SLC2A1-DT, SLC2A10, SLC2A11, SLC2A13, SLC2A14, SLC2A3, SLC2A4, SLC2A4RG, SLC2A6, SLC2A8,
SLC2A9, SLC30A1, SLC30A10, SLC30A3, SLC30A4, SLC30A5, SLC30A6, SLC30A6-DT, SLC30A7, SLC30A9, SLC31A1, SLC31A2, SLC33A1, SLC33A2, SLC34A1, SLC34A2, SLC34A3, SLC35A1, SLC35A2, SLC35A3, SLC35A4, SLC35A5, SLC35B1, SLC35B2, SLC35B3,
SLC35B4, SLC35C1, SLC35D1, SLC35D2, SLC35D4, SLC35E1, SLC35E2B, SLC35E3, SLC35E4, SLC35F2, SLC35F5, SLC35F6, SLC35G1, SLC35G2, SLC35H1, SLC36A1, SLC36A4, SLC37A2, SLC37A3, SLC37A4, SLC38A1, SLC38A10, SLC38A11, SLC38A12, SLC38A2,
SLC38A2-AS1, SLC38A3, SLC38A4-AS1, SLC38A6, SLC38A7, SLC38A9, SLC39A1, SLC39A10, SLC39A11, SLC39A13, SLC39A14, SLC39A3, SLC39A4, SLC39A5, SLC39A6, SLC39A7, SLC39A9, SLC3A2, SLC40A1, SLC41A1, SLC41A2, SLC41A3, SLC41A3-AS1, SLC43A1, SLC43A2,
SLC43A3, SLC44A1, SLC44A2, SLC44A3, SLC44A3-AS1, SLC44A4, SLC45A3, SLC45A4, SLC46A1, SLC48A1, SLC49A3, SLC49A4, SLC4A11, SLC4A1AP, SLC4A2, SLC4A3, SLC4A7, SLC4A8, SLC50A1, SLC51B, SLC52A2, SLC5A11, SLC5A2, SLC5A3, SLC5A4-AS1,
SLC5A6, SLC5A9, SLC60A1, SLC60A2, SLC60A2-DT, SLC61A1, SLC66A1, SLC66A2, SLC66A3, SLC67A1, SLC67A1-AS, SLC67A2, SLC68A1, SLC6A11, SLC6A13, SLC6A14, SLC6A6, SLC6A8, SLC6A9, SLC71A1, SLC71A2, SLC71A3P, SLC75A1, SLC7A1, SLC7A11,
SLC7A2, SLC7A2-IT1, SLC7A5, SLC7A5P1, SLC7A6, SLC7A6OS, SLC7A7, SLC7A9, SLC8B1, SLC9A1, SLC9A2, SLC9A3-OT1, SLC9A5, SLC9A6, SLC9A7, SLC9A8, SLC9B1, SLC9B2, SLC9D1, SLCO2B1, SLCO3A1, SLCO4A1, SLCO4A1-AS1, SLCO4C1, SLF1,
SLF2, SLFN5, SLIRP, SLIRP-OT1, SLK, SLMAP, SLTM, SLU7, SLX4, SLX4IP, SLX9, SMAD1, SMAD2, SMAD3, SMAD4, SMAD5, SMAD6, SMAD7, SMAD9, SMAGP, SMAP1, SMAP2, SMARCA1, SMARCA2, SMARCA4,
SMARCA5, SMARCAD1, SMARCAD1-DT, SMARCAL1, SMARCB1, SMARCC1, SMARCC2, SMARCD1, SMARCD2, SMARCD3, SMARCE1, SMC1A, SMC2, SMC3, SMC4, SMC5, SMC6, SMCHD1, SMCO4, SMCR8, SMDT1, SMG1, SMG1P1, SMG1P3, SMG1P5,
SMG5, SMG6, SMG7, SMG7-AS1, SMG8, SMG9, SMIM1, SMIM10L1, SMIM10L2A, SMIM10L2B, SMIM12, SMIM13, SMIM14, SMIM14-DT, SMIM15, SMIM19, SMIM2-AS1, SMIM20, SMIM24, SMIM26, SMIM29, SMIM30, SMIM7, SMLR1, SMNDC1,
SMO, SMOC1, SMOX, SMPD1, SMPD2, SMPD3, SMPD4, SMPD4BP, SMPD4P1, SMS, SMTN, SMTNL2, SMU1, SMUG1, SMURF1, SMURF2, SMYD2, SMYD3, SMYD4, SMYD5, SNAI1, SNAI3, SNAI3-AS1, SNAP23, SNAP29,
SNAP47, SNAPC1, SNAPC2, SNAPC3, SNAPC4, SNAPC5, SNAPIN, SND1, SNF8, SNHG1, SNHG10, SNHG11, SNHG12, SNHG15, SNHG16, SNHG17, SNHG19, SNHG20, SNHG21, SNHG25, SNHG26, SNHG29, SNHG3, SNHG31, SNHG32,
SNHG33, SNHG4, SNHG5, SNHG7, SNHG8, SNIP1, SNN, SNORA13, SNORA14B, SNORA16A, SNORA21, SNORA24, SNORA24B, SNORA26, SNORA48, SNORA50C, SNORA57, SNORA73A, SNORA78, SNORA7A, SNORA80B, SNORC, SNORD101, SNORD104, SNORD12C,
SNORD13, SNORD15A, SNORD1C, SNORD2, SNORD25, SNORD26, SNORD27, SNORD28, SNORD42B, SNORD43, SNORD45C, SNORD46, SNORD48, SNORD49A, SNORD54, SNORD55, SNORD58A, SNORD58B, SNORD59A, SNORD60, SNORD72, SNORD84, SNORD95, SNRK, SNRNP200,
SNRNP25, SNRNP27, SNRNP35, SNRNP40, SNRNP48, SNRNP70, SNRPA, SNRPA1, SNRPA1-DT, SNRPB, SNRPB2, SNRPC, SNRPD1, SNRPD2, SNRPD3, SNRPE, SNRPF, SNRPF-DT, SNRPG, SNRPN, SNTB1, SNTB2, SNU13, SNUPN, SNURF,
SNW1, SNX1, SNX10, SNX11, SNX12, SNX13, SNX14, SNX15, SNX16, SNX17, SNX18, SNX19, SNX2, SNX21, SNX22, SNX24, SNX25, SNX25P1, SNX27, SNX29, SNX3, SNX30, SNX30-DT, SNX33, SNX4,
SNX5, SNX6, SNX7, SNX8, SNX9, SOAT1, SOAT2, SOBP, SOCS2, SOCS2-AS1, SOCS3, SOCS3-DT, SOCS4, SOCS5, SOCS6, SOCS7, SOD1, SOD2, SON, SORBS1, SORBS2, SORBS3, SORCS2, SORD, SORL1,
SORT1, SOS1, SOS2, SOWAHB, SOWAHC, SOWAHD, SOX12, SOX13, SOX18, SOX2-OT, SOX5, SOX6, SOX9, SOX9-AS1, SP1, SP100, SP110, SP140L, SP2, SP3, SP4, SP5, SP6, SPA17, SPACA5,
SPACA6, SPACA9, SPAG1, SPAG16, SPAG4, SPAG5, SPAG7, SPAG8, SPAG9, SPART, SPART-AS1, SPAST, SPATA1, SPATA13, SPATA17, SPATA18, SPATA2, SPATA20, SPATA24, SPATA2L, SPATA33, SPATA4, SPATA6, SPATA6L, SPATS2,
SPATS2L, SPC24, SPC25, SPCS1, SPCS2, SPCS3, SPCS3-AS1, SPDL1, SPDYC, SPECC1, SPECC1-DT, SPECC1L, SPECC1L-ADORA2A, SPEF2, SPEN, SPESP1, SPG11, SPG21, SPHK1, SPHK2, SPICE1, SPIDR, SPIN1, SPIN2B, SPIN3,
SPIN4, SPINDOC, SPINK4, SPIRE1, SPIRE2, SPMIP4, SPMIP5, SPN, SPNS1, SPOCK2, SPON2, SPOP, SPOPL, SPOUT1, SPP1, SPPL2A, SPPL2B, SPPL3, SPR, SPRED1, SPRED2, SPRED3, SPRING1, SPRTN, SPRY1,
SPRY2, SPRY4, SPRYD3, SPRYD4, SPRYD7, SPSB1, SPSB3, SPTAN1, SPTBN1, SPTBN4, SPTLC1, SPTLC2, SPTLC3, SPTSSA, SPTY2D1, SQLE, SQLE-DT, SQOR, SQSTM1, SRA1, SRARP, SRBD1, SRC, SRCAP, SRCIN1,
SRD5A1, SRD5A3, SRD5A3-AS1, SREBF2, SREK1, SREK1IP1, SRF, SRFBP1, SRGAP1, SRGAP3, SRGN, SRI, SRM, SRP14, SRP14-DT, SRP54, SRP68, SRP72, SRP9, SRPK1, SRPK2, SRPRA, SRPRB, SRR, SRRD,
SRRM1, SRRM2, SRRM2-AS1, SRRM3, SRRM5, SRRT, SRSF1, SRSF10, SRSF11, SRSF12, SRSF2, SRSF3, SRSF4, SRSF5, SRSF6, SRSF7, SRSF8, SRSF9, SRXN1, SS18, SS18L1, SS18L2, SSB, SSBP1, SSBP2,
SSBP3, SSBP4, SSC4D, SSH1, SSH2, SSH3, SSNA1, SSPOP, SSR1, SSR2, SSR3, SSR4, SSR4P1, SSRP1, SSTR5, SSU72, SSU72-AS1, SSUH2, SSX2IP, ST13, ST20, ST20-MTHFS, ST3GAL1, ST3GAL2, ST3GAL3,
ST3GAL4, ST3GAL6, ST6GAL1, ST6GALNAC2, ST6GALNAC4, ST6GALNAC6, ST7-OT4, ST7L, ST8SIA6, STAG1, STAG1-DT, STAG2, STAG3, STAG3L3, STAG3L4, STAG3L5P, STAM, STAM-DT, STAM2, STAMBP, STAMBPL1, STAP2, STARD10, STARD3, STARD3NL,
STARD4, STARD5, STARD6, STARD7, STARD8, STARD9, STAT1, STAT2, STAT3, STAT4-AS1, STAT5A, STAT5B, STAT6, STAU1, STAU2, STC2, STEAP1, STEAP2, STEAP2-AS1, STEAP3, STEEP1, STIL, STIM1, STIM2, STIM2-AS1,
STIMATE, STIMATE-MUSTN1, STIP1, STK11, STK11IP, STK16, STK17A, STK17B, STK24, STK25, STK26, STK3, STK32C, STK33, STK35, STK36, STK38, STK38L, STK4, STK4-DT, STK40, STKLD1, STMN1, STMN3, STMP1,
STN1, STOM, STOML1, STOML2, STON2, STOX1, STPG1, STPG2, STRADB, STRAP, STRBP, STRIP1, STRIP2, STRN, STRN3, STRN4, STT3A, STT3A-AS1, STT3B, STUB1, STUB1-DT, STX10, STX11, STX12, STX16,
STX16-NPEPL1, STX17, STX18, STX18-AS1, STX1A, STX1B, STX2, STX3, STX4, STX5, STX5-DT, STX6, STX7, STX8, STXBP1, STXBP2, STXBP3, STXBP4, STXBP5, STXBP5-AS1, STXBP5L, STXBP6, STYX, STYXL1, SUB1,
SUCLA2, SUCLA2-AS1, SUCLG1, SUCLG2, SUCLG2-DT, SUCO, SUDS3, SUFU, SUGCT, SUGP1, SUGP2, SUGT1, SUGT1-DT, SUGT1P1, SUGT1P3, SUGT1P4-STRA6LP, SUGT1P4-STRA6LP-CCDC180, SULT1A1, SULT1A2, SULT2A1, SULT6B1, SUMF2, SUMO1, SUMO2, SUMO3,
SUN1, SUN2, SUOX, SUPT16H, SUPT20H, SUPT3H, SUPT4H1, SUPT5H, SUPT6H, SUPT7L, SUPV3L1, SURF1, SURF2, SURF4, SUSD1, SUSD2, SUSD3, SUSD6, SUV39H1, SUV39H2, SUZ12, SV2A, SVBP, SVIL, SVIL-AS1,
SVIP, SWAP70, SWI5, SWT1, SYAP1, SYBU, SYCE1L, SYCE2, SYCE3, SYCP2, SYDE1, SYDE2, SYF2, SYK, SYMPK, SYN1, SYN3, SYNCRIP, SYNE1, SYNE2, SYNE3-AS1, SYNE4, SYNGAP1, SYNGR2, SYNGR3,
SYNGR4, SYNJ1, SYNJ2, SYNJ2BP, SYNJ2BP-COX16, SYNM, SYNRG, SYP, SYPL1, SYS1, SYS1-DBNDD2, SYT12, SYT5, SYT7, SYT8, SYTL1, SYVN1, SZRD1, SZT2, TAB1, TAB2, TAB3, TACC1, TACC2, TACC3,
TACO1, TADA2A, TADA2B, TADA3, TAF1, TAF10, TAF11, TAF12, TAF13, TAF15, TAF1A, TAF1A-AS1, TAF1B, TAF1C, TAF1D, TAF2, TAF3, TAF4, TAF4B, TAF5, TAF5L, TAF6, TAF6L, TAF7, TAF8,
TAF9, TAF9B, TAFA2, TAFAZZIN, TAGLN2, TAL1, TALDO1, TAMALIN, TAMM41, TANC1, TANGO2, TANGO6, TANK, TAOK1, TAOK2, TAOK3, TAP1, TAP2, TAPBP, TAPBPL, TAPT1, TAPT1-AS1, TARBP1, TARBP2, TARDBP,
TARS1, TARS2, TARS3, TAS1R1, TASOR, TASOR2, TASP1, TAT-AS1, TATDN1, TATDN2, TATDN3, TAX1BP1, TAX1BP1-AS1, TAX1BP3, TBC1D1, TBC1D10A, TBC1D10B, TBC1D10C, TBC1D12, TBC1D13, TBC1D14, TBC1D15, TBC1D16, TBC1D17, TBC1D19,
TBC1D2, TBC1D20, TBC1D22A, TBC1D22B, TBC1D23, TBC1D24, TBC1D25, TBC1D2B, TBC1D31, TBC1D32, TBC1D4, TBC1D5, TBC1D8, TBC1D8-AS1, TBC1D9, TBC1D9B, TBCA, TBCB, TBCC, TBCCD1, TBCD, TBCEL, TBCK, TBK1, TBKBP1,
TBL1X, TBL1XR1, TBL1Y, TBL2, TBL3, TBP, TBPL1, TBX18, TBX2, TBX3, TBX6, TBXAS1, TC2N, TCAF1, TCAIM, TCAM1P, TCEA1, TCEA2, TCEA3, TCEAL4, TCEAL8, TCEANC, TCEANC2, TCERG1, TCF12,
TCF15, TCF19, TCF25, TCF3, TCF4, TCF7, TCF7L2, TCFL5, TCHP, TCIM, TCIRG1, TCOF1, TCP1, TCP11L1, TCP11L2, TCTA, TCTN1, TCTN2, TCTN3, TDG, TDH, TDH-AS1, TDP1, TDP2, TDRD3,
TDRD7, TDRKH, TDRKH-AS1, TDRP, TEAD1, TEAD2, TEAD3, TEAD4, TEC, TECPR1, TECPR2, TECR, TEDC1, TEDC2, TEF, TEFM, TELO2, Telomerase-vert, TEN1, TEN1-CDK3, TENM3, TENT2, TENT4A, TENT4B, TENT5A,
TENT5B, TENT5C-DT, TEP1, TEPSIN, TERC, TERF1, TERF2, TES, TESC, TESK1, TESK2, TESMIN, TET1, TET2, TET3, TEX10, TEX14, TEX14BP, TEX2, TEX22, TEX261, TEX264, TEX30, TEX38, TEX9,
TF, TFAM, TFAP2A, TFAP2E, TFAP4, TFB1M, TFB2M, TFCP2, TFDP1, TFDP2, TFE3, TFEB, TFF3, TFG, TFIP11, TFIP11-DT, TFPI, TFPT, TFR2, TFRC, TGDS, TGFA, TGFB1, TGFBI, TGFBR1,
TGFBR2, TGFBR3, TGFBR3L, TGFBRAP1, TGIF1, TGIF2, TGIF2-RAB5IF, TGM2, TGOLN2, TGS1, THADA, THAP1, THAP10, THAP11, THAP12, THAP2, THAP3, THAP4, THAP5, THAP7, THAP7-AS1, THAP8, THAP9, THAP9-AS1, THBS1,
THBS3, THBS3-AS1, THBS4, THEM4, THEM6, THNSL1, THOC1, THOC2, THOC3, THOC5, THOC6, THOC7, THOP1, THPO, THRAP3, THRB, THTPA, THUMPD1, THUMPD2, THUMPD3, THUMPD3-AS1, THYN1, TIA1, TIAL1, TIAM2,
TICAM1, TICAM2, TICRR, TIFA, TIGAR, TIGD1, TIGD2, TIGD3, TIGD4, TIGD5, TIGD6, TIGD7, TIMCC, TIMELESS, TIMM10, TIMM10B, TIMM13, TIMM17A, TIMM17B, TIMM21, TIMM22, TIMM23, TIMM23B, TIMM29, TIMM44,
TIMM50, TIMM8A, TIMM8B, TIMM9, TIMMDC1, TIMP1, TIMP2, TIMP3, TINAGL1, TINF2, TIPARP, TIPE1, TIPIN, TIPRL, TIRAP, TJAP1, TJP1, TJP2, TJP3, TK1, TK2, TKFC, TKT, TLCD1, TLCD2,
TLCD3A, TLCD4, TLCD4-RWDD3, TLCD5, TLDC2, TLE1, TLE1-DT, TLE3, TLE4, TLE5, TLE6, TLK1, TLK2, TLL2, TLN1, TLN2, TLNRD1, TLR4, TLR5, TLX2, TM2D1, TM2D2, TM2D3, TM4SF1, TM4SF1-AS1,
TM4SF19-AS1, TM4SF5, TM6SF1, TM6SF2, TM7SF2, TM7SF3, TM9SF1, TM9SF2, TM9SF3, TM9SF4, TMA16, TMA7, TMBIM1, TMBIM4, TMBIM6, TMC6, TMC7, TMC8, TMCC1, TMCC1-DT, TMCC2, TMCO1, TMCO4, TMCO6, TMED1,
TMED10, TMED2, TMED3, TMED4, TMED5, TMED7, TMED7-TICAM2, TMED8, TMED9, TMEFF2, TMEM101, TMEM102, TMEM105, TMEM106A, TMEM106B, TMEM106C, TMEM107, TMEM109-DT, TMEM11, TMEM11-DT, TMEM116, TMEM117, TMEM120A, TMEM120B, TMEM121,
TMEM123, TMEM123-DT, TMEM126A, TMEM126B, TMEM127, TMEM128, TMEM129, TMEM131, TMEM131L, TMEM132A, TMEM132B, TMEM132D-AS1, TMEM134, TMEM135, TMEM138, TMEM139, TMEM140, TMEM141, TMEM144, TMEM145, TMEM147, TMEM147-AS1, TMEM14A, TMEM14B, TMEM14B-DT,
TMEM14C, TMEM150A, TMEM150B, TMEM150C, TMEM160, TMEM161A, TMEM161B, TMEM161B-DT, TMEM164, TMEM165, TMEM167A, TMEM167B, TMEM168, TMEM169, TMEM170A, TMEM170B, TMEM175, TMEM177, TMEM179B, TMEM18, TMEM18-DT, TMEM181, TMEM182, TMEM183A, TMEM184A,
TMEM184B, TMEM184C, TMEM185A, TMEM185B, TMEM186, TMEM187, TMEM191A, TMEM192, TMEM198, TMEM198B, TMEM200B, TMEM201, TMEM203, TMEM205, TMEM208, TMEM209, TMEM212, TMEM214, TMEM216, TMEM217, TMEM218, TMEM219, TMEM220, TMEM221, TMEM222,
TMEM223, TMEM230, TMEM231, TMEM232, TMEM234, TMEM237, TMEM238, TMEM242, TMEM243, TMEM245, TMEM248, TMEM25, TMEM250, TMEM253, TMEM254, TMEM256, TMEM258, TMEM259, TMEM260, TMEM263, TMEM263-DT, TMEM267, TMEM268, TMEM272, TMEM278,
TMEM30A-DT, TMEM33, TMEM35B, TMEM37, TMEM38A, TMEM38B, TMEM39A, TMEM39B, TMEM41A, TMEM41B, TMEM42, TMEM43, TMEM44, TMEM45A, TMEM45B, TMEM50A, TMEM50B, TMEM51, TMEM51-AS1, TMEM52, TMEM53, TMEM54, TMEM59, TMEM59L, TMEM60,
TMEM62, TMEM63A, TMEM63B, TMEM64, TMEM65, TMEM67, TMEM68, TMEM69, TMEM70, TMEM72-AS1, TMEM74B, TMEM79, TMEM80, TMEM86A, TMEM86B, TMEM87A, TMEM87B, TMEM9, TMEM91, TMEM94, TMEM97, TMEM98, TMEM9B, TMF1, TMLHE,
TMOD2, TMOD3, TMPO, TMPO-AS1, TMPOP2, TMPPE, TMPRSS11A, TMPRSS3, TMPRSS4, TMPRSS9, TMSB10, TMSB4X, TMT1A, TMT1B, TMTC2, TMTC3, TMTC4, TMUB1, TMUB2, TMX1, TMX2, TMX2-CTNND1, TMX3, TMX4, TNC,
TNFAIP1, TNFAIP2, TNFAIP3, TNFAIP8, TNFRSF10B, TNFRSF10C, TNFRSF10D, TNFRSF11A, TNFRSF12A, TNFRSF19, TNFRSF1A, TNFRSF1B, TNFRSF21, TNFSF12, TNFSF12-TNFSF13, TNFSF13, TNFSF9, TNIK, TNIP1, TNIP2, TNK1, TNK2, TNKS, TNKS2, TNKS2-DT,
TNNC1, TNNC2, TNPO1, TNPO2, TNPO3, TNRC18, TNRC6A, TNRC6B, TNRC6C, TNS1, TNS2, TNS2-AS1, TNS3, TOB1, TOB1-AS1, TOB2, TOE1, TOGARAM1, TOLLIP, TOLLIP-DT, TOM1, TOM1L1, TOM1L2, TOMM20, TOMM20L,
TOMM22, TOMM34, TOMM40, TOMM40L, TOMM5, TOMM6, TOMM7, TOMM70, TONSL, TOP1, TOP1MT, TOP2A, TOP2B, TOP3A, TOP3B, TOP6BL, TOPBP1, TOR1A, TOR1AIP2, TOR1B, TOR2A, TOR3A, TOR4A, TOX3, TOX4,
TP53, TP53BP1, TP53BP2, TP53I13, TP53I3, TP53INP1, TP53INP2, TP53RK, TP53TG1, TP53TG5, TPBG, TPCN1, TPCN2, TPD52, TPD52L2, TPGS1, TPGS2, TPI1, TPI1P2, TPK1, TPM1, TPM3, TPM3P9, TPM4, TPMT,
TPP1, TPP2, TPPP, TPR, TPRA1, TPRG1L, TPRKB, TPRN, TPST1, TPST2, TPT1, TPTE2-AS1, TPTEP1, TPX2, TRA2A, TRA2B, TRABD-AS1, TRABD2B, TRADD, TRAF1, TRAF2, TRAF3, TRAF3IP2-AS1, TRAF4, TRAF5,
TRAF6, TRAF7, TRAFD1, TRAIP, TRAK1, TRAK2, TRAM1, TRAM2, TRAM2-AS1, TRAP1, TRAPPC1, TRAPPC10, TRAPPC11, TRAPPC12, TRAPPC13, TRAPPC14, TRAPPC2L, TRAPPC3, TRAPPC4, TRAPPC5, TRAPPC6A, TRAPPC6B, TRAPPC8, TRAPPC9, TRCR1,
TRDMT1, TREH, TRERF1, TREX2, TRGV7, TRIAP1, TRIB1, TRIB2, TRIB3, TRIM11, TRIM13, TRIM14, TRIM15, TRIM16, TRIM16L, TRIM2, TRIM23, TRIM24, TRIM25, TRIM26, TRIM27, TRIM28, TRIM29, TRIM3, TRIM32,
TRIM33, TRIM35, TRIM36, TRIM37, TRIM38, TRIM39, TRIM4, TRIM41, TRIM45, TRIM46, TRIM47, TRIM5, TRIM52, TRIM56, TRIM59, TRIM59-IFT80, TRIM62, TRIM65, TRIM67, TRIM69, TRIM7, TRIM71, TRIM8, TRIO, TRIOBP,
TRIP10, TRIP11, TRIP12, TRIP13, TRIP4, TRIP6, TRIQK, TRIR, TRIT1, TRMO, TRMT1, TRMT10A, TRMT10B, TRMT10C, TRMT11, TRMT112, TRMT13, TRMT1L, TRMT2A, TRMT44, TRMT5, TRMT6, TRMT61A, TRMT61B, TRMU,
TRNAU1AP, TRNP1, TRNT1, TROAP, TRPC1, TRPC4AP, TRPM4, TRPM6, TRPT1, TRPV2, TRPV4, TRRAP, TRUB1, TRUB2, TSACC, TSC1, TSC2, TSC22D1, TSC22D1-AS1, TSC22D2, TSC22D3, TSC22D4, TSEN15, TSEN2, TSEN34,
TSEN54, TSFM, TSG101, TSGA10, TSKU, TSKU-AS1, TSLIG1, TSLIG2, TSLIG3B, TSLIG3C, TSN, TSNARE1, TSNAX, TSNAX-DISC1, TSNAX-DT, TSNAXIP1, TSPAN1, TSPAN10, TSPAN12, TSPAN14, TSPAN17, TSPAN3, TSPAN31, TSPAN33, TSPAN4,
TSPAN6, TSPAN7, TSPAN9, TSPEAR-AS1, TSPOAP1-AS1, TSPYL1, TSPYL2, TSPYL4, TSR1, TSR2, TSR3, TSSC2, TSSC4, TSSK3, TSSK6, TST, TSTD2, TSTD3, TTBK1, TTBK2, TTC1, TTC12, TTC12-DT, TTC13, TTC14,
TTC14-DT, TTC16, TTC17, TTC19, TTC21A, TTC21B, TTC23, TTC23L, TTC23L-AS1, TTC27, TTC28, TTC28-AS1, TTC3, TTC31, TTC32, TTC36-AS1, TTC38, TTC39A, TTC39B, TTC39C, TTC39C-AS1, TTC4, TTC41P, TTC6, TTC7A,
TTC8, TTC9C, TTF1, TTF2, TTI1, TTI2, TTK, TTL, TTLL1, TTLL11, TTLL12, TTLL13, TTLL4, TTLL5, TTLL7, TTLL9, TTPAL, TTR, TTTY14, TTYH1, TTYH2, TTYH3, TUBA1B, TUBA1C, TUBA3FP,
TUBA4A, TUBB, TUBB2A, TUBB2B, TUBB3, TUBB4A, TUBB4B, TUBB6, TUBD1, TUBE1, TUBG1, TUBG2, TUBGCP2, TUBGCP3, TUBGCP4, TUBGCP5, TUBGCP6, TUFM, TUFT1, TULP3, TULP4, TUSC2, TUSC3, TUT1, TUT4,
TUT7, TVP23B, TVP23C, TVP23C-CDRT4, TWF1, TWF2, TWF2-DT, TWNK, TWSG1, TWSG1-DT, TXK, TXLNA, TXLNG, TXLNGY, TXN, TXN2, TXNDC11, TXNDC12, TXNDC15, TXNDC16, TXNDC17, TXNDC5, TXNDC9, TXNIP, TXNL1,
TXNL4A, TXNL4B, TXNRD1, TXNRD3, TYK2, TYMP, TYMS, TYRO3, TYSND1, TYW1, TYW1B, TYW3, TYW5, TZMP1, U2AF1L4, U2AF2, U2SURP, U2SURP-AS1, U47924.2, U8, U91324.1, UACA, UAP1, UAP1L1, UBA1,
UBA2, UBA3, UBA5, UBA52, UBA7, UBAC1, UBAC2, UBAC2-AS1, UBALD1, UBALD2, UBAP1, UBAP2, UBAP2L, UBASH3B, UBB, UBC, UBD, UBE2A, UBE2B, UBE2C, UBE2D1, UBE2D2, UBE2D3, UBE2D4, UBE2E1,
UBE2E2, UBE2E2-DT, UBE2E3, UBE2F, UBE2F-SCLY, UBE2G1, UBE2G2, UBE2H, UBE2I, UBE2I-AS1, UBE2J1, UBE2J2, UBE2K, UBE2L3, UBE2L5, UBE2M, UBE2N, UBE2O, UBE2Q1, UBE2Q2, UBE2Q2P1, UBE2Q2P13, UBE2R2, UBE2S, UBE2T,
UBE2V1, UBE2V2, UBE2W, UBE2Z, UBE3A, UBE3B, UBE3C, UBE3D, UBE4A, UBFD1, UBIAD1, UBL4A, UBL5, UBL7, UBL7-DT, UBN1, UBN2, UBOX5, UBP1, UBQLN1, UBQLN1-AS1, UBQLN2, UBQLN4, UBR1, UBR3,
UBR4, UBR5, UBR7, UBTD1, UBTF, UBXN1, UBXN11, UBXN2A, UBXN2B, UBXN4, UBXN6, UBXN7, UBXN8, UCHL3, UCHL5, UCK1, UCK2, UCKL1, UCP2, UEVLD, UFC1, UFD1, UFD1-AS1, UFL1, UFM1,
UFSP1, UFSP2, UGCG, UGDH, UGDH-AS1, UGGT1, UGGT2, UGP2, UGT2B10, UGT2B4, UGT8, UHMK1, UHRF1, UHRF2, UICLM, UIMC1, ULBP1, ULK1, ULK3, ULK4, UMAD1, UMPS, UNC119, UNC119B, UNC13B,
UNC13D, UNC45A, UNC50, UNC5B, UNC79, UNC93A, UNC93B1, UNG, UNK, UNKL, UNKL-AS1, UPB1, UPF1, UPF2, UPF3A, UPF3B, UPK2, UPP1, UPP2, UQCC1, UQCC2, UQCC3, UQCC4, UQCC5, UQCC6,
UQCR10, UQCR11, UQCRB, UQCRB-AS1, UQCRC1, UQCRC2, UQCRFS1-DT, UQCRH, UQCRQ, URAHP, URB1, URB2, URGCP, URGCP-MRPS24, URI1, URM1, UROD, UROS, USB1, USE1, USF1, USF2, USHBP1, USO1, USP1,
USP10, USP11, USP12, USP13, USP14, USP15, USP16, USP18, USP19, USP2, USP2-AS1, USP20, USP21, USP22, USP24, USP25, USP27X, USP27X-DT, USP28, USP3, USP3-AS1, USP30, USP31, USP32, USP33,
USP34, USP34-DT, USP35, USP36, USP37, USP38, USP38-DT, USP39, USP4, USP40, USP42, USP43, USP44, USP45, USP46, USP46-DT, USP47, USP48, USP49, USP5, USP53, USP54, USP6NL, USP6NL-AS1, USP7,
USP8, USP9X, USPL1, UTP11, UTP14A, UTP15, UTP18, UTP20, UTP23, UTP25, UTP3, UTP4, UTP6, UTRN, UTS2B, UVRAG, UVSSA, UXS1, UXT-AS1, VAC14, VAMP1, VAMP2, VAMP3, VAMP4, VAMP5,
VAMP7, VAMP8, VANGL1, VANGL2, VAPA, VAPB, VARS1, VARS2, VASH1, VASN, VASP, VAT1, VAV2, VAV3, VAX2, VCF1, VCF2, VCL, VCP, VCPKMT, VDAC1, VDAC2, VDAC3, VEGFA, VEGFB,
VEPH1, VESTAR, VEZF1, VEZT, VGF, VGLL4, VHL, VIL1, VILL, VIM, VIPAS39, VIPR1, VIRMA, VIRMA-DT, VKORC1, VKORC1L1, VLDLR, VLDLR-AS1, VMA12, VMA21, VMA22, VMAC, VMP1, VOPP1, VPS11,
VPS13A, VPS13A-AS1, VPS13B, VPS13B-DT, VPS13C, VPS13D, VPS16, VPS18, VPS25, VPS26A, VPS26B, VPS26C, VPS28, VPS29, VPS33A, VPS33B, VPS33B-DT, VPS35, VPS36, VPS37A, VPS37B, VPS37C, VPS37D, VPS39, VPS45,
VPS4A, VPS4B, VPS51, VPS52, VPS53, VPS54, VPS72, VPS8, VPS9D1, VRK1, VRK2, VRK3, VRTN, VSIG10, VSIG10L, VSIG2, VSIR, VSNL1, VTA1, VTI1A, VTI1B, VTN, VTRNA1-1, VWA1, VWA5B2,
VWA7, VWA8, VWA8-AS1, VWCE, VWDE, WAC, WAPL, WAPL-DT, WARS1, WARS2, WARS2-AS1, WAS, WASF1, WASF2, WASF3, WASH3P, WASHC2A, WASHC2C, WASHC2FP, WASHC3, WASHC4, WASHC5, WASL, WASL-DT, WBP1,
WBP11, WBP2, WBP4, WDCP, WDFY1, WDFY2, WDFY3, WDFY3-AS2, WDHD1, WDPCP, WDR1, WDR11, WDR11-DT, WDR12, WDR13, WDR18, WDR19, WDR20, WDR24, WDR25, WDR26, WDR27, WDR3, WDR31, WDR33,
WDR35, WDR35-DT, WDR36, WDR37, WDR4, WDR41, WDR43, WDR44, WDR45, WDR45B, WDR46, WDR47, WDR48, WDR5, WDR53, WDR54, WDR55, WDR59, WDR5B, WDR6, WDR62, WDR7, WDR70, WDR73, WDR74,
WDR75, WDR76, WDR77, WDR81, WDR82, WDR83, WDR83OS, WDR87, WDR89, WDR90, WDR91, WDR93, WDSUB1, WDTC1, WEE1, WEE2-AS1, WFDC3, WFS1, WHAMM, WHR1, WHRN, WHSC1L2P, WIPF2, WIPI1, WIPI2,
WIZ, WNK1, WNK2, WNK4, WNT10A, WNT11, WRAP53, WRAP73, WRN, WRNIP1, WSB1, WSB2, WSCD2, WT1, WT1-AS, WTAP, WTIP, WWC1, WWC2, WWC2-AS2, WWC3, WWOX, WWP1, WWP2, WWTR1,
WWTR1-AS1, XAB2, XAF1, XBP1, XIAP, XIRP2, XKR9, XNDC1N, XPA, XPC, XPNPEP1, XPNPEP2, XPNPEP3, XPO1, XPO4, XPO5, XPO6, XPO7, XPOT, XPOTP1, XPR1, XRCC1, XRCC2, XRCC3, XRCC4,
XRCC5, XRCC6, XRN1, XRN2, XRRA1, XTBD1, XXYLT1, XYLB, XYLT2, YAE1, YAE1-DT, YAF2, YAP1, YARS1, YARS2, YBEY, YBX1, YBX3, YDJC, YEATS2, YEATS4, YES1, YIF1A, YIF1B, YIPF1,
YIPF2, YIPF3, YIPF4, YIPF5, YIPF6, YIPF7, YJU2, YJU2B, YKT6, YLPM1, YME1L1, YOD1, YPEL1, YPEL2, YPEL3, YPEL3-DT, YPEL5, YRDC, YTHDC1, YTHDC2, YTHDF1, YTHDF2, YTHDF3, YWHAB, YWHAE,
YWHAG, YWHAH, YWHAQ, YWHAZ, YY1, YY1AP1, Y_RNA, Z82244.2, Z93241.1, Z93930.2, Z93930.3, Z94721.1, Z95114.4, Z98752.4, Z99572.1, Z99774.1, ZACN, ZAR1L, ZBED1, ZBED11, ZBED3, ZBED3-AS1, ZBED4, ZBED5, ZBED5-AS1,
ZBED6, ZBED8, ZBED8L, ZBTB1, ZBTB10, ZBTB11-AS1, ZBTB12, ZBTB14, ZBTB17, ZBTB18, ZBTB2, ZBTB20, ZBTB21, ZBTB22, ZBTB24, ZBTB25, ZBTB26, ZBTB3, ZBTB33, ZBTB34, ZBTB35, ZBTB37, ZBTB38, ZBTB39, ZBTB4,
ZBTB40, ZBTB41, ZBTB42, ZBTB43, ZBTB44, ZBTB44-DT, ZBTB45, ZBTB46, ZBTB48, ZBTB49, ZBTB6, ZBTB7A, ZBTB7B, ZBTB9, ZC2HC1A, ZC2HC1C, ZC3H10, ZC3H11A, ZC3H12A, ZC3H12C, ZC3H12D, ZC3H13, ZC3H14, ZC3H15, ZC3H18,
ZC3H3, ZC3H4, ZC3H6, ZC3H7A, ZC3H7B, ZC3H8, ZC3HAV1, ZC3HAV1L, ZC3HC1, ZC4H2, ZCCHC10, ZCCHC14, ZCCHC17, ZCCHC2, ZCCHC24, ZCCHC3, ZCCHC4, ZCCHC7, ZCCHC8, ZCCHC9, ZCRB1, ZCWPW1, ZCWPW2, ZDHHC1, ZDHHC11,
ZDHHC12, ZDHHC13, ZDHHC14, ZDHHC16, ZDHHC17, ZDHHC18, ZDHHC2, ZDHHC20, ZDHHC21, ZDHHC23, ZDHHC24, ZDHHC3, ZDHHC4, ZDHHC5, ZDHHC6, ZDHHC7, ZDHHC8, ZDHHC8BP, ZDHHC9, ZEB2, ZEB2-AS1, ZER1, ZFAND1, ZFAND2A, ZFAND2A-DT,
ZFAND2B, ZFAND3, ZFAND3-DT, ZFAND4, ZFAND5, ZFAND6, ZFAS1, ZFAT, ZFC3H1, ZFHX2, ZFHX3-AS1, ZFP1, ZFP14, ZFP2, ZFP30, ZFP36, ZFP36L1, ZFP36L2, ZFP37, ZFP41, ZFP62, ZFP64, ZFP69, ZFP69B, ZFP82,
ZFP90, ZFP91, ZFPL1, ZFPM1, ZFR, ZFTA, ZFTRAF1, ZFX, ZFX-AS1, ZFY, ZFYVE1, ZFYVE16, ZFYVE19, ZFYVE21, ZFYVE26, ZFYVE27, ZFYVE9, ZG16B, ZGPAT, ZGRF1, ZHX1, ZHX1-C8orf76, ZHX2, ZHX3, ZIC2,
ZIK1, ZIM2, ZKSCAN1, ZKSCAN2, ZKSCAN2-DT, ZKSCAN3, ZKSCAN5, ZKSCAN7, ZKSCAN8, ZMAT1, ZMAT2, ZMAT3, ZMAT5, ZMIZ1, ZMIZ1-AS1, ZMIZ2, ZMPSTE24, ZMYM1, ZMYM2, ZMYM3, ZMYM4, ZMYM5, ZMYM6, ZMYND11, ZMYND12,
ZMYND15, ZMYND19, ZMYND8, ZNF10, ZNF100, ZNF101, ZNF106, ZNF107, ZNF112, ZNF114, ZNF12, ZNF121, ZNF133, ZNF134, ZNF136, ZNF138, ZNF14, ZNF140, ZNF142, ZNF143, ZNF143-AS1, ZNF146, ZNF148, ZNF16, ZNF160,
ZNF165, ZNF169, ZNF17, ZNF174, ZNF18, ZNF180, ZNF181, ZNF182, ZNF184, ZNF185, ZNF189, ZNF19, ZNF195, ZNF2, ZNF20, ZNF200, ZNF202, ZNF205, ZNF207, ZNF211, ZNF212, ZNF213, ZNF213-AS1, ZNF214, ZNF217,
ZNF219, ZNF22-AS1, ZNF223, ZNF224, ZNF225, ZNF225-AS1, ZNF227, ZNF23, ZNF230, ZNF230-DT, ZNF232, ZNF232-AS1, ZNF233, ZNF234, ZNF235, ZNF236, ZNF236-DT, ZNF24, ZNF248, ZNF25-DT, ZNF250, ZNF251, ZNF252P, ZNF252P-AS1, ZNF253,
ZNF254, ZNF256, ZNF26, ZNF260, ZNF263, ZNF264, ZNF266, ZNF267, ZNF268, ZNF271P, ZNF273, ZNF274, ZNF276, ZNF277, ZNF28, ZNF280A, ZNF280B, ZNF280C, ZNF280D, ZNF281, ZNF282, ZNF283, ZNF284, ZNF285, ZNF292,
ZNF3, ZNF30, ZNF300, ZNF300P1, ZNF304, ZNF316, ZNF317, ZNF318, ZNF319, ZNF32, ZNF321P, ZNF322, ZNF324, ZNF324B, ZNF326, ZNF329, ZNF331, ZNF333, ZNF334, ZNF335, ZNF337, ZNF337-AS1, ZNF33B, ZNF34, ZNF341,
ZNF341-AS1, ZNF343, ZNF345, ZNF346, ZNF347, ZNF350, ZNF354A, ZNF354B, ZNF358, ZNF362, ZNF367, ZNF37A, ZNF382, ZNF383, ZNF384, ZNF385A, ZNF391, ZNF394, ZNF395, ZNF396, ZNF397, ZNF398, ZNF407, ZNF407-AS1, ZNF408,
ZNF41, ZNF410, ZNF414, ZNF416, ZNF417, ZNF419, ZNF420, ZNF425, ZNF426, ZNF426-DT, ZNF428, ZNF429, ZNF430, ZNF431, ZNF432, ZNF433, ZNF433-AS1, ZNF436, ZNF436-AS1, ZNF438, ZNF439, ZNF44, ZNF440, ZNF441, ZNF442,
ZNF443, ZNF444, ZNF445, ZNF446, ZNF449, ZNF45, ZNF451, ZNF460, ZNF460-AS1, ZNF461, ZNF468, ZNF473, ZNF48, ZNF480, ZNF483, ZNF484, ZNF485, ZNF487, ZNF488, ZNF490, ZNF491, ZNF493, ZNF496, ZNF497, ZNF500,
ZNF501, ZNF503, ZNF503-AS2, ZNF507, ZNF510, ZNF511, ZNF511-PRAP1, ZNF512B, ZNF513, ZNF514, ZNF516, ZNF516-AS1, ZNF516-DT, ZNF517, ZNF518A, ZNF519, ZNF521, ZNF524, ZNF525, ZNF526, ZNF527, ZNF528, ZNF528-AS1, ZNF529, ZNF529-AS1,
ZNF530, ZNF540, ZNF542P, ZNF543, ZNF544, ZNF546, ZNF548, ZNF549, ZNF550, ZNF552, ZNF554, ZNF555, ZNF556, ZNF557, ZNF558, ZNF559, ZNF559-ZNF177, ZNF561, ZNF561-AS1, ZNF562, ZNF563, ZNF564, ZNF565, ZNF566, ZNF566-AS1,
ZNF567, ZNF568, ZNF569, ZNF56P, ZNF57, ZNF570, ZNF571, ZNF572, ZNF573, ZNF574, ZNF575, ZNF576, ZNF579, ZNF580, ZNF581, ZNF582, ZNF582-DT, ZNF583, ZNF584, ZNF585B, ZNF587, ZNF587B, ZNF589, ZNF592, ZNF593,
ZNF594, ZNF594-DT, ZNF596, ZNF597, ZNF598, ZNF599, ZNF600, ZNF605, ZNF606, ZNF606-AS1, ZNF607, ZNF609, ZNF610, ZNF611, ZNF613, ZNF614, ZNF615, ZNF616, ZNF619, ZNF620, ZNF621, ZNF622, ZNF623, ZNF625, ZNF626,
ZNF627, ZNF628, ZNF629, ZNF638, ZNF639, ZNF641, ZNF644, ZNF646, ZNF649, ZNF652, ZNF652-AS1, ZNF653, ZNF654, ZNF655, ZNF658, ZNF660, ZNF664, ZNF668, ZNF669, ZNF670, ZNF670-ZNF695, ZNF672, ZNF674, ZNF674-AS1, ZNF675,
ZNF680, ZNF682, ZNF684, ZNF687, ZNF687-AS1, ZNF688, ZNF689, ZNF69, ZNF691, ZNF691-DT, ZNF692, ZNF692-DT, ZNF695, ZNF696, ZNF697, ZNF699, ZNF7, ZNF70, ZNF700, ZNF701, ZNF703, ZNF704, ZNF706, ZNF708, ZNF709,
ZNF71, ZNF710, ZNF711, ZNF713, ZNF714, ZNF718, ZNF721, ZNF724, ZNF736, ZNF737, ZNF74, ZNF740, ZNF746, ZNF747, ZNF747-DT, ZNF749, ZNF75D, ZNF76, ZNF761, ZNF764, ZNF765, ZNF766, ZNF767P, ZNF768, ZNF77,
ZNF770, ZNF771, ZNF772, ZNF773, ZNF774, ZNF775, ZNF775-AS1, ZNF776, ZNF778, ZNF778-DT, ZNF780A, ZNF780B, ZNF781, ZNF782, ZNF783, ZNF784, ZNF786, ZNF787, ZNF789, ZNF79, ZNF790, ZNF791, ZNF792, ZNF799, ZNF8,
ZNF8-DT, ZNF8-ERVK3-1, ZNF800, ZNF805, ZNF808, ZNF81, ZNF813, ZNF818P, ZNF821, ZNF823, ZNF827, ZNF829, ZNF83, ZNF830, ZNF833P, ZNF836, ZNF837, ZNF839, ZNF84, ZNF84-DT, ZNF841, ZNF843, ZNF844, ZNF845, ZNF85,
ZNF852, ZNF853, ZNF860, ZNF862, ZNF865, ZNF875, ZNF878, ZNF879, ZNF888, ZNF891, ZNF892, ZNF91, ZNF92, ZNFX1, ZNG1B, ZNG1E, ZNHIT1, ZNHIT2, ZNHIT3, ZNHIT6, ZNRF1, ZNRF2, ZNRF3, ZPLD2P, ZPR1,
ZRANB2, ZRANB2-DT, ZRANB3, ZRSR2, ZSCAN12, ZSCAN16, ZSCAN16-AS1, ZSCAN2, ZSCAN20, ZSCAN21, ZSCAN22, ZSCAN25, ZSCAN26, ZSCAN29, ZSCAN30, ZSCAN31, ZSCAN32, ZSCAN5A, ZSCAN5A-AS1, ZSCAN9, ZSWIM1, ZSWIM3, ZSWIM4, ZSWIM6, ZSWIM7,
ZSWIM8, ZSWIM9, ZW10, ZWILCH, ZWINT, ZXDC, ZYG11A, ZYG11B, ZYX, ZZEF1, ZZZ3
